# osteoblast development

Organism: Homo sapiens
Source: Gene Ontology annotations
Aspect: biological process
Evidence codes: IBA biological aspect of ancestor; IEA electronic annotation; IEP expression pattern; IGI genetic interaction; ISS sequence or structural similarity

The process whose specific outcome is the progression of an osteoblast over time, from its formation to the mature structure. Osteoblast development does not include the steps involved in committing a cranial neural crest cell or an osteoprogenitor cell to an osteoblast fate. An osteoblast is a cell that gives rise to bone.

Genes annotated directly (7):
- ACHE (acetylcholinesterase (Yt blood group)): involved in, IEP PMID:15454088
- CLEC5A (C-type lectin domain containing 5A): involved in, ISS; IEA
- GLI2 (GLI family zinc finger 2): involved in, ISS
- LIMD1 (LIM domain containing 1): involved in, ISS; IEA
- MEN1 (menin 1): acts upstream of or within, IGI with MGI:MGI:1316736 PMID:15563473
- PTHLH (parathyroid hormone like hormone): involved in, IBA
- TNN (tenascin N): involved in, IEA

Identifier: GO:0002076
Parent terms: is a cell development; part of osteoblast differentiation
